# HIST1H2BO

Organism: Homo sapiens
Source: miEAA, miRTarBase mature

microRNAs (24):
hsa-miR-1238-5p hsa-miR-1276 hsa-miR-146a-3p hsa-miR-186-5p hsa-miR-296-3p hsa-miR-320a-3p hsa-miR-34a-5p hsa-miR-374c-3p hsa-miR-4266 hsa-miR-4481 hsa-miR-4695-5p hsa-miR-4745-5p hsa-miR-4758-5p hsa-miR-4766-5p hsa-miR-4779 hsa-miR-5004-3p hsa-miR-5690 hsa-miR-5693 hsa-miR-6089 hsa-miR-6822-3p hsa-miR-760 hsa-miR-8057 hsa-miR-92b-5p hsa-miR-98-5p
